RAC1
Homo sapiens, Harmonizome dataset Pathway Commons Protein-Protein Interactions

ras-related C3 botulinum toxin substrate 1 (rho family, small GTP binding protein Rac1). The protein encoded by this gene is a GTPase which belongs to the RAS superfamily of small GTP-binding proteins. Members of this superfamily appear to regulate a diverse array of cellular events, including the control of cell growth, cytoskeletal reorganization, and the activation of protein kinases. Two transcript variants encoding different isoforms have been found for this gene. [provided by RefSeq, Mar 2009] (NCBI Entrez Gene Database, 5879)

Link: http://www.ncbi.nlm.nih.gov/gene/5879
Set type: interacting protein
Association: protein-protein associations from low-throughput or high-throughput protein-protein interaction data
Measurement: association by data aggregation

Genes (2024):
AARS1, ABCE1, ABCF1, ABI1, ABI2, ABL1, ABLIM1, ABO, ABR, ACACA, ACAP2, ACAT1, ACLY, ACO2, ACOT11, ACOT13, ACP1, ACSF2, ACSL4, ACSS2, ACTA1, ACTA2, ACTB, ACTBL2, ACTC1,
ACTG1, ACTG2, ACTN1, ACTN4, ACTR1A, ACTR2, ACTR3, ADAM10, ADAMTSL4, ADD1, ADRM1, AFDN, AGFG1, AGK, AGR2, AHNAK, AIDA, AIMP1, AIMP2, AKAP13, AKR1C1, AKR7A2, AKT1, AKT1S1, ALDH18A1,
ALDH1B1, ALDOA, ALDOC, ALS2, ALYREF, ANAPC7, ANGPTL4, ANKFY1, ANKRD11, ANKRD17, ANP32B, ANPEP, ANXA1, ANXA11, ANXA2, ANXA3, ANXA4, ANXA5, ANXA6, ANXA7, ANXA9, AP1B1, AP1G1, AP1M2, AP1S1,
AP2A1, AP2A2, AP2B1, AP2M1, AP2S1, AP3B1, AP3D1, AP3M1, AP3S1, APC, APEX1, APOBEC3C, APOL2, APPL2, ARAF, ARAP1, ARAP3, ARCN1, ARF1, ARF4, ARF5, ARF6, ARFGEF1, ARFGEF2, ARFIP2,
ARFRP1, ARHGAP1, ARHGAP15, ARHGAP17, ARHGAP18, ARHGAP24, ARHGAP27, ARHGAP31, ARHGAP32, ARHGAP33, ARHGAP35, ARHGAP39, ARHGAP4, ARHGAP44, ARHGAP5, ARHGAP8, ARHGAP9, ARHGDIA, ARHGDIB, ARHGDIG, ARHGEF1, ARHGEF10L, ARHGEF11, ARHGEF12, ARHGEF16,
ARHGEF17, ARHGEF18, ARHGEF19, ARHGEF2, ARHGEF25, ARHGEF26, ARHGEF3, ARHGEF4, ARHGEF6, ARHGEF7, ARHGEF9, ARL1, ARL15, ARL2, ARL2BP, ARL5A, ARL6IP1, ARL8A, ARL8B, ARPC1A, ARPC1B, ARPC2, ARPC3, ARPC4, ARPC5,
ARPC5L, ARR3, ARRB1, ARRB2, ASAH1, ASNS, ASPSCR1, ATAD3A, ATG3, ATG5, ATG7, ATM, ATP1A1, ATP1B3, ATP5F1A, ATP5F1B, ATP5F1C, ATP5ME, ATP5PO, ATP6V0C, ATP6V0D1, ATP6V1A, ATP6V1B2, ATP6V1C1, ATP6V1C2,
ATP6V1D, ATP6V1E1, ATP6V1G1, ATP6V1H, ATR, ATXN2L, AXIN1, AXL, B2M, BABAM2, BAG2, BAG6, BAIAP2, BASP1, BAZ1A, BAZ1B, BCAP29, BCAP31, BCAR1, BCAR3, BCCIP, BCR, BDNF, BET1, BIN1,
BIRC2, BLNK, BLOC1S1, BLOC1S2, BLOC1S4, BLOC1S5, BLOC1S6, BLVRB, BMP2K, BNIP1, BOLA2, BPNT1, BRK1, BROX, BTC, BTK, BUB3, BYSL, BZW1, BZW2, C11ORF48, C11orf58, C1QBP, CA4, CAB39,
CACYBP, CAD, CADPS2, CALM1, CALR, CAMK2G, CAND1, CANX, CAP1, CAPG, CAPN1, CAPNS1, CAPRIN1, CAPZA1, CAPZA2, CAPZB, CASK, CASP10, CASP3, CASP7, CAV1, CBL, CBS, CBX3, CCAR1,
CCDC22, CCDC50, CCND1, CCT2, CCT3, CCT4, CCT5, CCT6A, CCT7, CCT8, CD19, CD247, CD28, CD2AP, CD3G, CD44, CD46, CD59, CD63, CD80, CD81, CD86, CD9, CDC23, CDC37,
CDC42, CDC42BPA, CDC42BPB, CDC42BPG, CDC42SE1, CDC42SE2, CDC5L, CDCP1, CDH1, CDH2, CDIPT, CDK1, CDK11A, CDK2, CDK4, CDK5, CELF2, CENPV, CEP43, CES2, CFL1, CHCHD3, CHD3, CHD4, CHEK1,
CHMP1A, CHMP1B, CHMP2A, CHMP4B, CHMP5, CHMP6, CHN1, CHN2, CHP1, CIB1, CIRBP, CISD2, CIT, CKAP5, CLASP2, CLCN7, CLDN3, CLIC1, CLIC2, CLIC5, CLINT1, CLIP1, CLN5, CLNS1A, CLPB,
CLTA, CLTB, CLTC, CLTCL1, CNBP, CNN2, CNOT1, CNP, CNPY3, CNTN1, CNTNAP1, CNTRL, COASY, COBLL1, COG1, COG3, COG4, COG5, COG6, COMMD3, COMMD5, COMT, COPA, COPB1, COPB2,
COPE, COPG1, COPG2, COPS2, COPS3, COPS4, COPS5, COPS6, COPS7A, COPS7B, COPS8, COPZ1, CORO1B, CORO1C, COX5A, COX5B, COX6A1, COX6B1, COX6C, CPLX1, CPNE1, CPNE3, CPSF6, CPSF7, CRELD2,
CRK, CRKL, CSE1L, CSK, CSN2, CSNK1A1, CSNK1A1L, CSNK1D, CSNK1E, CSNK1G1, CSNK1G2, CSNK1G3, CSNK2A1, CSNK2A2, CSNK2B, CST4, CSTA, CTNNA1, CTNNB1, CTNND1, CTSA, CTTN, CUL2, CUL3, CUL4A,
CUX1, CXCL12, CXCR4, CYBA, CYBB, CYC1, CYCS, CYFIP1, CYFIP2, DAB2, DARS1, DAZAP1, DBN1, DCC, DCTN2, DCTN3, DDOST, DDX1, DDX17, DDX18, DDX21, DDX39B, DDX3X, DDX42, DDX47,
DDX5, DDX6, DECR1, DEF6, DGKK, DGKQ, DHX15, DHX16, DHX30, DHX9, DIAPH1, DIAPH3, DIDO1, DIMT1, DIRAS2, DLD, DLG4, DMPK, DNAAF5, DNAJB1, DNAJC7, DNM1L, DNM2, DNMBP, DNMT1,
DOCK1, DOCK10, DOCK11, DOCK2, DOCK5, DOCK6, DOCK7, DOCK8, DOCK9, DOK2, DOP1B, DPYSL2, DRG1, DST, DSTN, DTNBP1, DTYMK, DUSP3, DVL1, DVL2, DVL3, DYNC1H1, DYNC1I1, DYNC1I2, DYNC1LI1,
DYNC1LI2, DYNLL1, DYNLRB1, EBNA1BP2, ECPAS, ECSIT, ECT2, EDN1, EDNRA, EED, EEF1B2, EEF1D, EEF1E1, EEF1G, EEF2, EFHD2, EFNA1, EFNA2, EFNA3, EFNA4, EFNA5, EFNB1, EFNB2, EFNB3, EFTUD2,
EGF, EGFR, EHD1, EHD4, EIF2AK2, EIF2B1, EIF2B2, EIF2B3, EIF2B4, EIF2B5, EIF2D, EIF2S1, EIF2S3, EIF3A, EIF3B, EIF3C, EIF3D, EIF3E, EIF3F, EIF3I, EIF3K, EIF3L, EIF3M, EIF4A1, EIF4A3,
EIF4E, EIF4G1, EIF4G2, EIF4H, EIF5, EIF5B, EIF6, ELAVL1, ELMO1, ELMO2, ELMO3, EMD, EMG1, EML4, ENO1, EPB41, EPB41L1, EPB41L2, EPB41L3, EPB41L5, EPCAM, EPHA1, EPHA10, EPHA2, EPHA3,
EPHA4, EPHA5, EPHA6, EPHA7, EPHA8, EPHB1, EPHB2, EPHB3, EPHB4, EPHB6, EPN1, EPRS1, EPS15, EPS15L1, EPS8, EPS8L2, EPS8L3, ERBB2, ERBB3, ERBB4, ERBIN, EREG, ERGIC1, ERGIC2, ERGIC3,
ERLIN1, ERLIN2, ESR1, ESYT1, ESYT2, ETF1, EXOC1, EXOC2, EXOC3, EXOC4, EXOC5, EXOC6, EXOC7, EXOC8, EXPH5, EZR, FANCD2, FANCI, FARP2, FARSB, FASN, FAU, FBL, FBN2, FCGR1A,
FCGR2A, FCGR3A, FCHO2, FCSK, FDFT1, FEN1, FERMT1, FERMT3, FGD1, FGD2, FGD3, FGD4, FGF1, FGF10, FGF16, FGF17, FGF18, FGF19, FGF2, FGF20, FGF22, FGF23, FGF3, FGF4, FGF5,
FGF6, FGF7, FGF8, FGF9, FGFR1, FGFR1OP2, FGFR2, FGFR3, FGFR4, FHOD1, FICD, FIG4, FKBP4, FLII, FLNA, FLNB, FLNC, FLOT1, FLOT2, FMNL1, FMR1, FN1, FNBP1L, FNTA, FNTB,
FRK, FRMPD3, FRS2, FSCN1, FUBP1, FUBP3, FUS, FYN, FZD2, G3BP1, G6PD, GAA, GAB1, GAB2, GADD45GIP1, GALC, GALE, GANAB, GAPDH, GAPVD1, GAR1, GART, GBA1, GBE1, GBF1,
GCN1, GDI1, GDI2, GET3, GET4, GFAP, GIGYF2, GIT1, GIT2, GLMN, GLRX3, GLUD1, GLYR1, GM2A, GMPS, GNA11, GNA12, GNA13, GNAI1, GNAI2, GNAI3, GNAO1, GNAQ, GNAS, GNAZ,
GNB1, GNB2, GNB3, GNB4, GNB5, GNE, GNG10, GNG11, GNG12, GNG13, GNG2, GNG3, GNG4, GNG5, GNG7, GNG8, GNGT1, GNGT2, GOLGA7, GOLIM4, GOLPH3, GOLPH3L, GOLT1B, GOPC, GOSR1,
GOSR2, GP1BB, GPA33, GPC1, GPM6A, GPN1, GPRC5A, GRAP2, GRB2, GRIK1, GRIK2, GRIK3, GRIK4, GRIK5, GRIN1, GRIN2A, GRIN2B, GRIN2C, GRIN2D, GRIN3A, GRIPAP1, GRN, GRTP1, GSK3B, GSTK1,
GSTO1, GSTP1, GTF2B, GTPBP1, GTPBP4, H1-10, H1-4, H1-5, H2AC1, H2AZ2, H2BC11, H2BC12L, H2BC13, H3-4, HACD3, HACE1, HADHA, HAP1, HAUS1, HAUS3, HAX1, HBA2, HBE1, HBEGF, HBG1,
HBG2, HCFC1, HDAC1, HGF, HGS, HIP1, HIP1R, HK2, HLA-A, HLA-B, HLA-C, HLA-E, HMGA1, HMGB1, HMGB2, HNRNPA0, HNRNPA1, HNRNPA2B1, HNRNPA3, HNRNPAB, HNRNPC, HNRNPD, HNRNPDL, HNRNPF, HNRNPH1,
HNRNPH2, HNRNPH3, HNRNPK, HNRNPL, HNRNPM, HNRNPR, HNRNPU, HOOK1, HOOK2, HP1BP3, HPS4, HRAS, HSD17B10, HSP90AA1, HSP90AB1, HSPA1B, HSPA5, HSPA8, HSPA9, HSPB1, HSPD1, HSPE1, HSPG2, HTT, HUWE1,
IARS1, ICMT, IDI1, IFIT5, IFNGR1, IFRD1, IGBP1, IGF2BP1, IGF2BP2, IGF2BP3, IGF2R, IGHG1, IGHG2, IGHG3, IGHG4, IGKC, IGKV1-5, IGKV4-1, IGLC1, IGLC2, IGLC3, IGLC6, IL1RAP, IL2, IL2RA,
IL2RB, IL2RG, ILF2, ILF3, ILK, ILKAP, IMMT, IMPDH2, INA, INPP5D, INPP5J, INPP5K, INPPL1, IPCEF1, IPO4, IPO5, IPO7, IQGAP1, IQGAP2, IQGAP3, IRF9, IRS1, IRS2, IRS4, IST1,
ITGA2, ITGA3, ITGA4, ITGA5, ITGA6, ITGAV, ITGB1, ITGB3, ITGB4, ITGB5, ITPK1, ITSN1, ITSN2, IWS1, JAK1, JAK3, JUP, KALRN, KANK1, KANK2, KARS1, KDR, KHDRBS1, KHSRP, KIDINS220,
KIF11, KIF1A, KIF20B, KIF2A, KIF2C, KIF4A, KIF5A, KIF5B, KIFC1, KIT, KITLG, KL, KLB, KLC1, KLC2, KLC4, KLHL20, KLRC2, KLRD1, KLRK1, KNTC1, KPNA2, KPNA4, KPNA6, KPNB1,
KRAS, KRT1, KRT10, KRT16, KRT18, KRT19, KRT2, KRT31, KRT5, KRT6A, KRT8, KRT9, KTN1, LAMP1, LAMP2, LAMTOR3, LANCL1, LAP3, LARP1, LARS1, LASP1, LAT, LAT2, LATS1, LCK,
LCP1, LCP2, LDHA, LDHB, LEMD3, LGALS1, LGALS4, LGMN, LGR5, LIMK1, LIMK2, LIMS1, LIN7C, LMNA, LMNB1, LMO7, LONP1, LPCAT2, LRBA, LRCH4, LRP10, LRPPRC, LRRC57, LRRC59, LRRFIP1,
LRRK2, LSG1, LSM12, LSM3, LTBP3, LTBP4, LTN1, LYN, LYPLA2, MACF1, MACROH2A1, MAD2L1, MAGED2, MAGI1, MAP1S, MAP2K2, MAP2K3, MAP2K4, MAP2K7, MAP3K1, MAP3K10, MAP3K11, MAP3K2, MAP3K3, MAP3K4,
MAP3K5, MAP3K6, MAP4, MAP7, MAPK1, MAPK10, MAPK11, MAPK13, MAPK14, MAPK3, MAPK7, MAPK8, MAPK8IP3, MAPK9, MAPKAPK2, MAPKAPK3, MAPRE1, MAPT, MARCKS, MARCKSL1, MARK2, MARS1, MATR3, MBNL1, MCAM,
MCF2, MCF2L, MCM2, MCM3, MCM3AP, MCM4, MCM5, MCM6, MCM7, MDH2, MDN1, MEMO1, MET, METAP2, MIF, MINPP1, MOB1B, MOGS, MON2, MOSPD2, MPP1, MRAS, MROH1, MRPL13, MRPL19,
MRPL43, MRPS23, MRPS28, MRPS34, MRPS6, MRTO4, MSI2, MSN, MTHFD1, MTNR1A, MTOR, MTREX, MUC13, MVB12A, MVP, MX1, MYD88, MYH1, MYH10, MYH11, MYH14, MYH9, MYL12A, MYL12B, MYL4,
MYL6, MYL6B, MYO18A, MYO1A, MYO1B, MYO1C, MYO1D, MYO1E, MYO1F, MYO6, MYO7B, MYOF, NAA15, NAAA, NACA, NADSYN1, NAGLU, NAP1L1, NAP1L4, NAPA, NAPG, NARS1, NAT10, NCAPG, NCBP1,
NCF1, NCF2, NCF4, NCK1, NCK2, NCKAP1, NCKIPSD, NCSTN, NDUFA13, NDUFA2, NDUFA5, NDUFA9, NDUFB10, NDUFB9, NDUFS1, NDUFS3, NDUFS5, NDUFV1, NDUFV2, NECAP2, NEDD1, NEDD4, NEGR1, NEK6, NEK9,
NET1, NEU1, NF1, NF2, NFATC2, NGEF, NGF, NGFR, NHERF1, NHERF2, NHP2, NIBAN2, NKIRAS2, NME1, NONO, NOP56, NOP58, NOS2, NOSTRIN, NOX1, NOXA1, NOXO1, NPM1, NPTN, NQO1,
NRAS, NRBP1, NRF1, NRG1, NRG2, NRG3, NRG4, NSF, NSMCE3, NSUN2, NTM, NTN1, NTN3, NTN4, NTNG1, NTNG2, NTPCR, NTRK1, NTRK2, NUCLEOLIN, NUDC, NUDT21, NUP155, NUP188, NUP205,
NUP210, NUP214, NUP50, NUP93, OBSCN, OCRL, OLA1, OPCML, OPHN1, OSBP, OSBPL10, OSBPL11, OSBPL3, OSBPL8, OXSR1, PA2G4, PABPC1, PABPC4, PACSIN2, PAFAH1B1, PAFAH1B2, PAFAH1B3, PAICS, PAK1, PAK2,
PAK3, PAK4, PAK5, PAK6, PARD6A, PARD6B, PARD6G, PARP1, PCBP1, PCBP2, PCM1, PCMT1, PCNA, PCTP, PCYOX1, PDAP1, PDCD10, PDCD4, PDCD5, PDCD6, PDCD6IP, PDGFA, PDGFB, PDGFRA, PDGFRB,
PDHA1, PDHB, PDIA3, PDIA6, PDLIM5, PDS5A, PDS5B, PDXK, PDZD8, PELP1, PES1, PFKFB2, PFKL, PFKM, PFKP, PGAM5, PGK1, PGRMC1, PHACTR4, PHB1, PHB2, PHF5A, PHGDH, PHLDA2, PHLDA3,
PI4KA, PIAS3, PICALM, PICK1, PIK3AP1, PIK3C2A, PIK3C2B, PIK3C2G, PIK3CA, PIK3CB, PIK3CD, PIK3CG, PIK3R1, PIK3R2, PIK3R3, PIK3R4, PIK3R5, PIK3R6, PIN1, PIP, PIP4K2A, PIP4K2B, PIP4K2C, PIP5K1A, PIP5K1B,
PIP5K1C, PITPNA, PITPNB, PITPNM1, PKM, PKN2, PLA2G4A, PLA2G4B, PLAA, PLCB2, PLCB3, PLCD3, PLCG1, PLCG2, PLD1, PLEC, PLEK2, PLEKHA1, PLEKHA2, PLEKHA5, PLEKHA7, PLEKHF2, PLEKHG2, PLEKHG3, PLEKHG5,
PLEKHH1, PLIN3, PLP1, PLS1, PLXNB1, PLXNB2, PMF1, PNP, POLR1C, POLR2C, PPA1, PPIA, PPIB, PPID, PPIH, PPIL1, PPL, PPM1A, PPM1B, PPP1CA, PPP1CB, PPP1CC, PPP1R7, PPP1R9B, PPP2CA,
PPP2R1A, PPP2R1B, PPP2R2A, PPP2R2B, PPP4R3A, PPP5C, PPT1, PRAF2, PRDX1, PRDX2, PRDX3, PRDX6, PREX1, PREX2, PRKAA1, PRKAB1, PRKAG1, PRKAR2A, PRKCA, PRKCB, PRKCD, PRKCI, PRKCZ, PRKDC, PRKN,
PRMT1, PRMT5, PRMT6, PRNP, PRPF19, PRPF3, PRPF4, PRPF8, PRPS2, PRRC1, PRRC2C, PSAP, PSAT1, PSEN1, PSMA1, PSMA2, PSMA3, PSMA5, PSMA6, PSMB1, PSMB2, PSMB3, PSMB5, PSMB6, PSMC6,
PSMD11, PSMD12, PSMD13, PSMD2, PSMD3, PSMD9, PSME3, PSMG1, PSMG2, PTBP1, PTEN, PTER, PTGES2, PTGES3, PTGFRN, PTK2, PTK2B, PTP4A1, PTP4A3, PTPA, PTPN1, PTPN11, PTPN23, PTPN6, PTPN9,
PTTG1IP, PUF60, PUM1, PXN, PYCR1, PYCR2, PYGB, QARS, QKI, RAB10, RAB11A, RAB11B, RAB12, RAB13, RAB14, RAB15, RAB17, RAB18, RAB19, RAB1A, RAB1B, RAB20, RAB21, RAB23, RAB25,
RAB2A, RAB33B, RAB35, RAB3GAP1, RAB3GAP2, RAB43, RAB5A, RAB5B, RAB5C, RAB6A, RAB7A, RAB8A, RAB9A, RABAC1, RABEP1, RABL2A, RABL3, RABL6, RAC2, RACGAP1, RACK1, RAE1, RALA, RALB, RALBP1,
RALY, RAN, RANBP1, RANBP17, RANGAP1, RAP1A, RAP1B, RAP1GDS1, RAP2B, RAPGEF4, RARS1, RASGRF1, RASGRF2, RASL11A, RAVER1, RB1, RBBP4, RBM12, RBM14, RBM3, RBM4, RBMX, RBX1, RCC1, RCC2,
RDX, RELB, REPS1, RFC4, RFK, RGL2, RHEB, RHOA, RHOB, RHOC, RHOF, RHOG, RHOT1, RHOT2, RIC8A, RIF1, RIGI, RIMS1, RIN1, RINT1, RMND1, RNH1, ROBO1, ROCK1, ROCK2,
ROR2, RPA1, RPA2, RPL10, RPL10A, RPL11, RPL12, RPL13, RPL13A, RPL14, RPL15, RPL17, RPL18, RPL18A, RPL19, RPL21, RPL22, RPL23, RPL23A, RPL24, RPL26, RPL27A, RPL28, RPL29, RPL3,
RPL30, RPL31, RPL32, RPL35, RPL36, RPL38, RPL4, RPL5, RPL6, RPL7, RPL7A, RPL8, RPLP0, RPLP2, RPN1, RPRD1B, RPS10, RPS11, RPS13, RPS14, RPS15, RPS15A, RPS16, RPS18, RPS19,
RPS2, RPS20, RPS21, RPS23, RPS24, RPS25, RPS26, RPS27, RPS28, RPS3, RPS3A, RPS4X, RPS5, RPS6, RPS6KA1, RPS6KA3, RPS6KA4, RPS6KA5, RPS6KB1, RPS7, RPS8, RPS9, RPSA, RRAS, RRAS2,
RSF1, RSL1D1, RSU1, RTCB, RTKN, RTN3, RTRAF, RUFY1, RUVBL2, S100A9, S1PR1, S1PR3, S1PR4, SACM1L, SAMHD1, SAR1A, SAR1B, SARNP, SARS1, SART3, SCAMP1, SCAMP2, SCAMP3, SCAMP4, SCAP,
SCARB2, SCFD1, SCFD2, SCP2, SCRIB, SCYL1, SDC1, SDC2, SDC3, SDC4, SDCBP, SDF4, SDHA, SDHB, SEC22B, SEC23A, SEC23B, SEC24C, SEC31A, SEC61A1, SEC61B, SEC61G, SEL1L, SELENBP1, SEPTIN10,
SEPTIN11, SEPTIN14, SEPTIN2, SEPTIN7, SEPTIN8, SEPTIN9, SERBP1, SERPINB1, SERPINB6, SERPINH1, SET, SETD3, SF1, SF3A3, SF3B1, SFPQ, SFT2D2, SFT2D3, SGK3, SGTA, SH2D2A, SH2D3A, SH3BP1, SH3GL2, SH3GLB1,
SH3GLB2, SH3RF1, SH3RF2, SH3RF3, SHB, SHC1, SHD, SIGMAR1, SIPA1, SIRPA, SKP1, SLC1A5, SLC25A1, SLC25A11, SLC25A12, SLC25A33, SLC25A5, SLC2A1, SLC2A14, SLC2A3, SLC30A9, SLC3A2, SLC6A1, SLC7A1, SLIRP,
SLIT1, SLIT2, SLIT3, SLK, SMAD2, SMAD4, SMAP2, SMARCA4, SMARCA5, SMC1A, SMC2, SMC3, SMC4, SMCHD1, SMG1, SMURF2, SNAP23, SNAP25, SNAP29, SNAPIN, SND1, SNF8, SNPH, SNRNP200, SNRNP70,
SNRPA, SNRPA1, SNRPB, SNRPD1, SNRPD2, SNRPD3, SNRPE, SNRPF, SNTB2, SNU13, SNX1, SNX12, SNX13, SNX14, SNX15, SNX17, SNX2, SNX27, SNX3, SNX4, SNX5, SNX6, SNX7, SNX8, SNX9,
SOD1, SORBS1, SOS1, SOS2, SPATA13, SPC25, SPECC1L, SPP1, SPTAN1, SPTBN1, SRC, SRGAP1, SRGAP2, SRI, SRM, SRP14, SRP54, SRP68, SRP72, SRP9, SRSF1, SRSF3, SRSF6, SRSF9, SSB,
SSBP1, SSRP1, ST13, ST13P4, STAG1, STAM, STAMBPL1, STARD10, STARD5, STARD7, STAT1, STAT3, STAT5A, STAT5B, STAT6, STAU1, STEAP3, STIP1, STK38, STK39, STMN1, STOM, STOML2, STON2, STRAP,
STRN3, STX12, STX16, STX17, STX18, STX1A, STX1B, STX3, STX4, STX5, STX7, STXBP1, STXBP2, STXBP3, SUB1, SUMO1, SUMO2, SUPT16H, SUPT5H, SWAP70, SYK, SYNCRIP, SYNE2, SYNGR2, SYNJ2,
SYNJ2BP, SYP, SYT2, TAGLN2, TALDO1, TAOK1, TAOK3, TAP1, TAP2, TARDBP, TARS1, TBC1D1, TBC1D10B, TBC1D15, TBC1D17, TBC1D3, TBC1D4, TBC1D9B, TBXA2R, TCERG1, TCF7L2, TCP1, TEC, TELO2, TFAM,
TFRC, TGFBRAP1, TGM2, THOC2, THY1, TIA1, TIAL1, TIAM1, TIAM2, TIPE2, TJP1, TJP2, TK1, TKFC, TKT, TLN1, TLN2, TLR2, TM9SF1, TMED1, TMED10, TMEM33, TMPO, TNFAIP8, TNFRSF12A,
TNFRSF1A, TNK1, TNPO1, TOLLIP, TOM1, TOMM34, TOMM70, TOP1, TOP2A, TP53BP2, TP53I3, TPD52, TPM3, TPP1, TPR, TPT1, TPX2, TRAF6, TRAP1, TRAPPC3, TRAPPC4, TRAPPC5, TRAT1, TREM2, TRIM24,
TRIM28, TRIO, TRRAP, TSC1, TSG101, TTC19, TTC39B, TTC9C, TTI1, TTLL12, TUBA1A, TUBA4A, TUBB, TUBB4B, TUBB6, TUBGCP2, TUFM, TXLNA, TXLNG, TYMS, TYROBP, U2AF1, U2AF2, UBA1, UBA52,
UBAP2L, UBC, UBE2L3, UBE2M, UBE2N, UBE2NL, UBE2O, UBL5, UBQLN1, UBQLN2, UBR4, UBXN1, UCHL3, UCK2, UHRF1, ULK3, UNC45A, UNC5A, UNC5B, UNC5C, UNC5D, UNC93B1, UNKL, UPF1, UQCRC1,
UQCRC2, UQCRH, URGCP, USE1, USH1C, USO1, USP15, USP39, USP6, USP8, USP9X, UTP18, VAC14, VAMP3, VAMP7, VAMP8, VAPA, VAPB, VARS1, VASP, VAV1, VAV2, VAV3, VCAM1, VCL,
VCP, VDAC1, VDAC2, VDAC3, VEGFA, VIM, VIPAS39, VPS11, VPS16, VPS18, VPS25, VPS26A, VPS28, VPS29, VPS33A, VPS33B, VPS35, VPS36, VPS37B, VPS39, VPS45, VPS4A, VPS4B, VPS51, VPS52,
VRK1, VSNL1, VTA1, VTI1A, VWF, WAS, WASF1, WASF2, WASH2P, WASHC2A, WASHC2C, WASHC3, WASHC4, WASHC5, WASL, WDFY1, WDFY3, WDR11, WDR36, WLS, WNK1, WNT5A, XIAP, XPO1, XPO4,
XPO5, XPO7, XPOT, XRCC5, XRCC6, YARS1, YBX1, YES1, YIF1A, YKT6, YTHDF2, YWHAB, YWHAE, YWHAG, YWHAH, YWHAQ, YWHAZ, ZFPL1, ZFYVE1, ZMYM2, ZW10, ZWILCH, ZWINT, ZYX
